Organism: Homo sapiens
Source: Harmonizome dataset Pathway Commons Protein-Protein Interactions
Set type: interacting protein
Association: protein-protein associations from low-throughput or high-throughput protein-protein interaction data
Measurement: association by data aggregation

Genes (7):
TSG101, CALM1, RAB7A, PHPT1, USP8, UBC, PRKAG1

Gene set: KCNN4
potassium channel, calcium activated intermediate/small conductance subfamily N alpha, member 4. The protein encoded by this gene is part of a potentially heterotetrameric voltage-independent potassium channel that is activated by intracellular calcium. Activation is followed by membrane hyperpolarization, which promotes calcium influx. The encoded protein may be part of the predominant calcium-activated potassium channel in T-lymphocytes. This gene is similar to other KCNN family potassium channel genes, but it differs enough to possibly be considered as part of a new subfamily. [provided by RefSeq, Jul 2008] (NCBI Entrez Gene Database, 3783)
Link: http://www.ncbi.nlm.nih.gov/gene/3783
